# fetal death

Organism: Homo sapiens
Source: Harmonizome dataset GAD Gene-Disease Associations
Set type: disease
Association: gene-disease associations curated from genetic association studies
Measurement: genetic association by data aggregation from genome-wide association and other genetic association studies

Genes (7):
IL6, IL1A, F5, F2, MTHFR, IL1RN, IL1B
